GOBP_RESPONSE_TO_NERVE_GROWTH_FACTOR
Mus musculus, MSigDB 2026.2.Mm, GO biological process

response to nerve growth factor

Exact source: GO:1990089

Members (56):
- Stmn2 (stathmin-like 2)
- Ptpn1 (protein tyrosine phosphatase, non-receptor type 1)
- Bptf (bromodomain PHD finger transcription factor)
- Avp (arginine vasopressin)
- Kidins220 (kinase D-interacting substrate 220)
- Csnk1e (casein kinase 1, epsilon)
- Acap2 (ArfGAP with coiled-coil, ankyrin repeat and PH domains 2)
- Kcnc1 (potassium voltage gated channel, Shaw-related subfamily, member 1)
- Ntf3 (neurotrophin 3)
- Usp8 (ubiquitin specific peptidase 8)
- Magi2 (membrane associated guanylate kinase, WW and PDZ domain containing 2)
- Rapgef1 (Rap guanine nucleotide exchange factor (GEF) 1)
- Rap1a (Rap1a member of RAS oncogene family)
- Eef2 (eukaryotic translation elongation factor 2)
- Tmem108 (transmembrane protein 108)
- Foxo3 (forkhead box O3)
- Dync1li2 (dynein, cytoplasmic 1 light intermediate chain 2)
- Cstf2 (cleavage stimulation factor, 3' pre-RNA subunit 2)
- Eef2k (eukaryotic elongation factor-2 kinase)
- Lcn2 (lipocalin 2)
- Sh3gl2 (SH3-domain GRB2-like 2)
- Ngf (nerve growth factor)
- Rab35 (RAB35, member RAS oncogene family)
- Calca (calcitonin/calcitonin-related polypeptide, alpha)
- Cdc5l (cell division cycle 5-like)
- Creb1 (cAMP responsive element binding protein 1)
- Coro1a (coronin, actin binding protein 1A)
- Cib1 (calcium and integrin binding 1)
- Arf6 (ARF GTPase 6)
- Tac1 (tachykinin 1)
- Ntrk3 (neurotrophic tyrosine kinase, receptor, type 3)
- Cd2ap (CD2-associated protein)
- Akt1 (Akt serine/threonine kinase 1)
- Dlg1 (discs large MAGUK scaffold protein 1)
- Wasf1 (WASP family, member 1)
- Ntrk1 (neurotrophic tyrosine kinase, receptor, type 1)
- Ntrk2 (neurotrophic tyrosine kinase, receptor, type 2)
- Rapgef2 (Rap guanine nucleotide exchange factor (GEF) 2)
- Hes1 (hes family bHLH transcription factor 1)
- Micall1 (microtubule associated monooxygenase, calponin and LIM domain containing -like 1)
- E2f1 (E2F transcription factor 1)
- Grip1 (glutamate receptor interacting protein 1)
- Sort1 (sortilin 1)
- Dync1li1 (dynein cytoplasmic 1 light intermediate chain 1)
- Crk (Crk proto-oncogene, adaptor protein)
- Shoc2 (Shoc2, leucine rich repeat scaffold protein)
- Nfkb1 (nuclear factor of kappa light polypeptide gene enhancer in B cells 1, p105)
- Gria1 (glutamate receptor, ionotropic, AMPA1 (alpha 1))
- Cdc5lrt8 (cell division cycle 5 like, retrotransposed 8)
- Cdc5lrt9 (cell division cycle 5 like, retrotransposed 9)
- Gria2 (glutamate receptor, ionotropic, AMPA2 (alpha 2))
- Bdnf (brain derived neurotrophic factor)
- Parp1 (poly (ADP-ribose) polymerase family, member 1)
- Ntf5 (neurotrophin 5)
- Ehd1 (EH-domain containing 1)
- Cbl (Cbl proto-oncogene)
